NEURODEVELOPMENTAL DISORDER WITH HYPOTONIA, FEEDING DIFFICULTIES, FACIAL DYSMORPHISM, AND BRAIN ABNORMALITIES
Rattus norvegicus, Rat Genome Database disease ontology annotations

This disease is an autosomal recessive disorder characterized by poor overall growth apparent from infancy, global developmental delay with motor delay, and severely impaired intellectual development with poor or absent speech. Additional features include feeding difficulties, dysmorphic facies, variable congenital heart defects, and brain imaging abnormalities.

Identifier: DOID:9009113
Synonyms: NEDHFDB
Parent terms: is a Facies; is a Neurodevelopmental Disorders; is a Muscle Hypotonia; is a Nervous System Malformations
Evidence codes: ISO sequence orthology

Genes annotated directly (1):
- Wbp4 (WW domain binding protein 4): ISO from OMIM; ISO from ClinVar PMID:25741868
